Disease: peroxisome biogenesis disorder 10A
Species: Saccharomyces cerevisiae S288C
Database: Alliance of Genome Resources disease annotations
Description: A Zellweger syndrome that has material basis in homozygous mutation in the PEX3 gene on chromosome 6q24.
Identifier: DOID:0080484
Synonyms: PBD10A; peroxisome biogenesis disorder 10A (Zellweger)
Parent terms: is a peroxisomal biogenesis disorder; is a Zellweger syndrome
Evidence codes: IEA electronic annotation

Associated genes (1):
- PEX3 (Pex3p): implicated via orthology, IEA based on PEX3 (Hsa), Pex3 (Dme)
